Organism: Homo sapiens
Source: miEAA, miRPathDB GO Biological process mature

microRNAs (10):
- hsa-miR-128-3p
- hsa-miR-130a-3p
- hsa-miR-138-5p
- hsa-miR-199a-5p
- hsa-miR-27a-3p
- hsa-miR-27b-3p
- hsa-miR-33a-5p
- hsa-miR-34c-5p
- hsa-miR-449a
- hsa-miR-92a-3p

microRNA set: lipid homeostasis
